normal cellular phenylalanine level
Schizosaccharomyces pombe, PomBase single-locus phenotype annotations

A cell phenotype observed in the vegetative growth phase of the life cycle in which the amount of L-phenylalanine measured in the cell is normal (i.e. indistinguishable from wild type).

Identifier: FYPO:0001642
Synonyms: normal cellular L-phenylalanine level; normal cellular phenylalanine level during vegetative growth; normal level of phenylalanine in cell
Parent terms: is a normal level of substance in cell during vegetative growth
Child terms with annotated genes: normal vacuolar phenylalanine level (2)

Genes whose perturbation gives this phenotype (2):
- atg22 (vacuolar amino acid transmembrane transporter Atg22): atg22delta (deletion, Substance quantification) PMID:21307582
- vma1 (V-type ATPase V1 domain-containing subunit A): vma1delta (deletion, Substance quantification) PMID:19734666
